Transcription factor: NR5A1 (nuclear receptor subfamily 5 group A member 1)
Species: Homo sapiens
Database: ChEA3 tissue library, prostate
Content: genes co-expressed with the factor in samples of this tissue

Co-expressed genes (300):
DEFB119, FATE1, PRM2, PRM1, DEFB123, MAGEB1, H2BC1, TRPC5OS, SSTR3, PRND, SYCN, NXF3, DPEP1, H2AC1, GATA4, TKTL1, CST9L, SERPINA5, PHF24, TBX22, EPPIN-WFDC6, OOSP2, RTL9, DCAF8L2, BOD1L2,
TMEM229A, TKTL2, AKAP4, DDX4, MMD2, HSD17B3, APOA1, CLEC12B, KIAA1210, SUSD3, SNX33P1, HDGFL1, SMCP, DHH, SPATA8, FAM236A, DCAF12L1, DMRT1, ACTL7B, HSF5, WFDC6, ACE2, TUBA3C, H3-4, H2BC2P,
IRGC, GATA5, VSIG1, RNF17, SUPT20HL2, ZNRF4, ACTL9, H4C6, INHA, TCEAL6, LLNLF-136C3.1, TNP1, MBNL3, ILDR2, REEP1, LAMC3, SOX3, H1-6, C16orf82, CETN1, ACTRT2, WT1, PLXNC1, SOHLH1, DCAF4L2,
SLC52A3, CT47A1, CHST3, RNASE1, UTF1, PASD1, MYO7A, GLUD2, MRO, NDRG4, C18orf63, LUZP4, CCDC42, ANKRD7, PTGDS, MAGEB16, CDH23, CAND2, WIPF3, PRPS2, ISYNA1, GPRC5B, MAGEB3, TCEAL5, KEL,
FBLN2, CHPF, ERBB4, ACTL7A, CHODL, TMX4, KCNH2, CT47A6, ZNF536, ANHX, STAR, DCAF12L2, ANKRD63, SPOCK2, DCAF4L1, PHF7, ZNF444P1, DPEP3, ZPBP, ZNF516, PIWIL2, CILP, MAGEB4, GPC5, FBXO21,
ADAD1, DAZL, NUDT10, FAM133A, CSDC2, WNK3, NPTX2, REG3G, SERPINF1, TAF7L, FBXO47, PLCD1, AFF2, TRIM71, GSC2, CLDN11, ZNF711, JCAD, GSTA2, LELP1, CPNE5, RP5-862P8.2, PLK5, LYZL1, CITED1,
GAS7, HCN4, NR6A1, SPO11, GATM, KCNK13, AARD, LYZL6, SLC7A4, CMTM2, DLK1, PLAAT5, SORT1, PAK6, TRPS1, CYP26B1, PGK2, FRMPD1, RP11-143H17.1, PSAPL1, MED15P4, MCF2, C19orf84, KIF2B, KLHL15,
IGSF11, AMH, CELSR2, NOVA2, TCP11, ZBTB7C, H2AC2P, PPP1R2C, SLC30A3, CLU, ENTHD1, MARK2P17, TPST2, AQP5, CTSV, ENG, CD300LG, DUSP15, GDF10, CFAP46, LAMA2, LL0XNC01-16G2.1, RP11-1212A22.1, SYNE2, ESPN,
CT47B1, RASSF2, CYP11A1, SPMIP9, HS6ST1, PIWIL1, PTCH1, SLC45A4, CST3, SLC4A5, SCN9A, ANKS1A, SEPTIN6, GPR37, ZNF541, GSTA1, OBSL1, SEMA6C, MAGEB2, SLC27A6, PHYHIP, TGM4, KLHL4, PRR23A, TMEM130,
CXorf51B, AL050303.12, PLPP7, MROH8, ZNF280B, PLP1, ARHGAP20, NUDT11, VWF, MPC1L, ANKRD30BL, GAS6, SLC44A2, BBX, EPHA4, ACSBG2, RIMS4, RBMXL2, GPC1, FBXL19, PRKACG, AP2A1, ABCB10P3, ARHGEF10, SPACA1,
SH3TC2, PWWP3B, CMTR1, INF2, MAMLD1, SOX30, PKD1P5, LRP8, POM121L12, RBMXL3, SHROOM2, MMP15, CTC-559E9.9, IGLL4P, NYAP1, CPAMD8, NANOS2, CENPVL3, CARMIL1, WNT6, MMP28, AC126365.1, MTMR4, ADORA1, MYO9B,
TOPAZ1, DCTN1, ALDH1A1, SMOC1, PROK1, ALG1L15P, NOTCH2, KIF26A, LRRC24, ZCCHC13, TGIF2LY, TYRO3, RBM46, CTC-559E9.12, LPIN2, TPD52L3, EPHB1, REEP6, LPAR2, EPPIN, PSMA8, ST6GAL2, NAP1L3, F10, SCAP
